Structure: Golgi cell
Species: Danio rerio
Database: Alliance of Genome Resources curated wild-type expression
Identifier: ZFA:0009069
Synonyms: Golgi cells
Parent terms: is a CNS neuron (sensu Vertebrata)
Aspect: zebrafish anatomy

Genes expressed here (1):
- gad2 (glutamate decarboxylase 2): (Adult, immunohistochemistry) PMID:18633686
